transcription coactivator binding (GO:0001223)
Caenorhabditis elegans, WormEnrichr library GO Molecular Function AutoRIF Predicted zscore

Set type: genes predicted for the term from their co-expression with genes already linked to it

Genes (200):
hlh-30 epn-1 tol-1 ddr-1 zfp-1 let-526 Y64G10A.7 rpi-2 F26F12.3 klp-20 madd-2 rig-1 nra-3 baz-2 F59C12.3 sma-9 Y43F8C.3 chd-3 mab-20 ceh-27 nurf-1 sax-3 gpb-1 ebax-1 mnk-1
frm-7 syd-2 F31A3.5 F13C5.2 ain-2 daf-19 sea-2 epc-1 afd-1 set-19 ttyh-1 mbk-2 nhr-4 sup-37 vab-3 F09C8.2 magi-1 dpy-22 kal-1 skr-21 sor-1 daf-1 pqn-15 lin-66 K01A2.3
scd-1 dgn-1 gei-4 lin-17 unc-5 C16H3.3 vab-1 dpy-27 dpy-21 rho-1 atg-2 pha-4 ldb-1 hpk-1 bet-2 C05A9.2 fmil-1 F33E2.5 Y39G10AR.11 F07C6.4 ncam-1 aat-3 sup-26 pbrm-1 ceh-20
mec-8 dsh-1 somi-1 ten-1 kpc-1 efn-4 lron-11 ddr-2 lrch-1 cbp-1 dlg-1 let-418 egl-30 zag-1 wnk-1 R04E5.8 F14B4.1 T09B4.5 tbx-2 ksr-1 fbxc-51 miz-1 sto-1 F33G12.6 nhr-46
tlp-1 fkh-7 coh-1 pkn-1 pqn-41 lin-59 F46H5.4 inx-3 F52G3.1 tam-1 K09F5.6 C06B8.7 cec-1 irx-1 spat-3 pis-1 ztf-6 tcl-2 Y49A10A.2 C17H11.6 toe-4 pxd-1 gei-8 pqn-80 mig-10
grk-1 lit-1 W06H8.6 C05D9.7 grdn-1 lsy-12 igcm-3 elks-1 nlr-1 flcn-1 vav-1 bet-1 atf-7 K10C3.4 mig-38 M02E1.1 plx-2 epg-7 F47G4.4 C52B9.8 set-16 mnp-1 spc-1 cls-3 let-19
jmjd-3.1 cst-1 cnt-2 jac-1 ptrn-1 arrd-4 atf-6 F20C5.6 ptp-3 cdc-14 ceh-6 crb-1 R02D5.1 Y71A12B.18 ncx-3 syg-2 alr-1 ags-3 alg-1 zoo-1 nsy-1 gogo-1 mig-13 toca-1 mel-11
sdn-1 hmr-1 mig-15 F57G12.1 unc-84 F53B3.5 F57A8.1 fbxc-40 egl-27 lgl-1 din-1 T26C12.3 unc-70 chd-7 hmp-1 nhl-3 daf-3 myrf-2 unc-73 bed-2 unc-33 ced-11 dip-2 cam-1 W03G11.4
